phagophore
Canis lupus familiaris, Gene Ontology annotations

A disk-like structure that expands, rounds up into a cup-shaped structure, and eventually closes around its cargo (for example cytoplasmic components) to become an autophagosome or Cvt vesicle.

Identifier: GO:0061908
Parent terms: is a cellular anatomical structure; part of cytoplasm
Aspect: cellular component
Evidence codes: IBA biological aspect of ancestor; IEA electronic annotation

Genes annotated directly (3):
- ATG2A (autophagy related 2A): is active in, IBA | located in, IEA
- ATG2B (autophagy related 2B): is active in, IBA | located in, IEA
- ATG5 (autophagy related 5): is active in, IBA | located in, IEA
